Transcription factor: Pbx1 (pre B cell leukemia homeobox 1) (part 3 of 3)
Species: Mus musculus
Database: UniBind robust binding sites
Method: ChIP-seq peaks with a well-placed motif match, within 1000 bases of a transcription start site; from most of the collection's experiments

Genes with a site, most supported first, continued:
Bag6, Atp6v1g2, Nfkbil1, Ddx39b, Gm22589, Ddr1, ENSMUSG00000086867, H2-T24, ENSMUSG00000092317, Gm20452, 2410137M14Rik, Or2h2, Or2h1b, Crisp2, Rcan2, 1600014C23Rik, 4930542M03Rik, Vegfa, Rsph9, Gtpbp2, Mir6976, Srf, Ptk7, Mrpl2, Klc4,
Klhdc3, Rpl7l1, Trerf1, 1700122O11Rik, Apobec2, Kif6, Tbc1d5, ENSMUSG00000102212, Gm5094, Sh3gl1, Ubxn6, Dpp9, Mir7b, A230051N06Rik, Micos13, Lonp1, Dus3l, Rfx2, Gtf2f1, ENSMUSG00000109739, Slc25a23, Tnfsf14, Vav1, Nudt12os, Gm49853,
Gm17133, Ddx11, Lrrc30, Arhgap28, ENSMUSG00000073374, Akain1, ENSMUSG00000096988, Gm41611, Myl12a, Gm49909, Emilin2, Dpy30, Slc30a6, Gm50020, Rasgrp3, Gm26124, Qpct, Cdc42ep3, ENSMUSG00000117394, Gemin6, Map4k3, ENSMUSG00000054957, ENSMUSG00000071040, Slc8a1, ENSMUSG00000097897,
Gm19689, Pkdcc, Eml4, ENSMUSG00000088193, ENSMUSG00000117564, Abcg8, Abcg5, Srbd1, Prkce, ENSMUSG00000071036, Lhcgr, ENSMUSG00000105064, Bambi, Gm50024, Svil, Gm34804, Gjd4, Riok3, Rmc1, Cabyr, 4933424G05Rik, ENSMUSG00000084643, Trappc8, Rnf125, Klhl14,
Asxl3, Dtna, Gm18085, Mocos, Celf4, Gm5064, Proc, Bin1, Camk4, ENSMUSG00000097710, Epb41l4aos, Gm23639, Gm50265, Apc, Gm10548, Srp19, Fam13b, Cdc23, Fam53c, Egr1, Snhg4, Gm50163, ENSMUSG00000118358, Pfdn1, Wdr55,
Hars1, Hars2, Gm38225, Pcdha4b, Pcdha4, Pcdhac1, Pcdhac2, Gm10544, Pcdhb4, Pcdhgc4, Gm23205, ENSMUSG00000118257, Gm5820, Fgf1, Gpr151, Gm54728, Mcc, A930012L18Rik, ENSMUSG00000098284, ENSMUSG00000088804, ENSMUSG00000093158, Gm49975, Gm50086, Gm50223, Sncaip,
Snx24, 9330117O12Rik, ENSMUSG00000104521, Gm22597, ENSMUSG00000118141, Phax, Aldh7a1, ENSMUSG00000087597, Prrc1, Minar2, Synpo, Rps14, Pdgfrb, Slc26a2, Csnk1a1, Spink13, Piezo2, ENSMUSG00000118375, Fech, Gm50352, ENSMUSG00000118163, ENSMUSG00000117860, Gm50462, Oacyl, Sec11c,
Prelid3a, ENSMUSG00000117891, Rab27b, Dynap, Poli, Mbd2, ENSMUSG00000117984, Cxxc1, ENSMUSG00000088144, ENSMUSG00000076229, 9030625G05Rik, BC031181, Gm50313, Ctif, Gm18978, Gm50209, Gm50211, Galr1, Mbp, Zfp236, ENSMUSG00000118012, Gm30889, Zfp516, Gm50416, Gm7289,
Cndp2, Gm38576, Gm50386, Bhmt1b, Rttn, Mir6359, Dok6, Gm23859, Gm48683, Gm36608, Kmt5b, ENSMUSG00000024869, Nudt8, 4833408A19Rik, ENSMUSG00000097233, Sptbn2, Peli3, Mrpl11, LOC132660285, Fosl1, Mus81, ENSMUSG00000117966, ENSMUSG00000098462, ENSMUSG00000043488, Neat1,
ENSMUSG00000098543, ENSMUSG00000098974, ENSMUSG00000098986, Atg2a, Men1, Gm50151, Esrra, Plcb3, Ppp1r14b, Macrod1, Otub1, Spindoc, ENSMUSG00000099923, Plaat3, Chrm1, 9830166K06Rik, Zbtb3, Ubxn1, Uqcc3, Snora57, 1810009A15Rik, Mir5136, Gm49416, Tut1, Eef1g,
Gm50321, Gm50345, Fads2, Tmem216, A430093F15Rik, Tmem109, Ms4a18, Stx3, Gm50348, ENSMUSG00000090147, Gm50276, Gm50277, Gm50280, Gcnt1, ENSMUSG00000053279, ENSMUSG00000118047, Zfand5, Cemip2, Trpm3, ENSMUSG00000098739, ENSMUSG00000096796, Tjp2, Zng1, Gm50377, Gm50378,
Gm50114, ENSMUSG00000092617, ENSMUSG00000117788, Gm28228, Gm9895, Jak2, Plgrkt, Uhrf2, Rpl31-ps20, Sgms1os1, Mir3970, Rnls, Lipn, Ifit2, Gm50257, Gm18425, Kif20b, ENSMUSG00000117990, Cpeb3, Marchf5, Pde6c, Lgi1, ENSMUSG00000088940, Hells, Cyp2c39,
Sorbs1, Aldh18a1, Gm27042, Entpd1, Ccnj, Tll2, Zdhhc16, Exosc1, Pi4k2a, Gm50334, Scd1, Pax2, Mir6405, Tlx1, Lbx1, Oga, Fbxl15, Psd, Cuedc2, Gm24610, Nt5c2, Gm50339, Gsto1, Gsto2, Cfap58,
Xpnpep1, Mxi1, Rbm20, Gm16298, Gm16299, Gpam, ENSMUSG00000118099, Habp2, Nrap, Plekhs1, Gm32441, Ccdc186, Ablim1, Gm50286, Pnliprp2, Hspa12a, Mir3086, ENSMUSG00000091378, Rpp38, Cdnf, Msantd7, Hspa14, Fam107b, Frmd4a, ENSMUSG00000083407,
Sephs1, Nudt5, Cdc123, ENSMUSG00000087485, Gm13389, Gm37340, Gm28641, ENSMUSG00000025783, ENSMUSG00000082871, Gm13293, Ankrd16, Fbh1, Pter, Cubn, Hacd1, Stam, Stamos, Nebl, ENSMUSG00000086882, ENSMUSG00000089576, Yme1l1, Mastl, Il36g, ENSMUSG00000083796, Tor4a,
Gm13358, F730016J06Rik, Ppp1r26, Gbgt1, Ralgds, Setx, Gm13402, Coq4, Trub2, Mir219a-2, Mir219b, Sptan1, Dync2i2, Miga2, Gm16323, Crat, ENSMUSG00000085491, Gpr107, D330023K18Rik, Prdm12, ENSMUSG00000085224, St6galnac6, Cdk9, Mir2861, Mir3960,
Lrsam1, C230014O12Rik, ENSMUSG00000084908, Hspa5, Phf19, Gm13448, ENSMUSG00000085599, Rab14, Mrrf, Rbm18, ENSMUSG00000081496, Gm44283, ENSMUSG00000082931, Nr6a1, Gm13474, Qtman, ENSMUSG00000098367, ENSMUSG00000099117, Gm13467, Gm13470, ENSMUSG00000082114, Epc2, ENSMUSG00000085429, Tnfaip6, Fmnl2,
Gm25898, Cytip, Gm13574, Baz2b, ENSMUSG00000086603, ENSMUSG00000082330, Cd302, Rbms1, Tank, Tbr1, Gm13593, Scn2a, Gm13616, Scn1a, Gm13629, 4932414N04Rik, Spc25, Ppig, Sp5, Cybrd1, Dync1i2, ENSMUSG00000084794, Gm13746, Rapgef4, Scrn3,
Cirsr, ENSMUSG00000086546, Gpr155, ENSMUSG00000087176, Chrna1, Chn1, ENSMUSG00000084791, Evx2, Hoxd11, Hoxd8, ENSMUSG00000085015, ENSMUSG00000086044, Ube2e3, Gm14469, Pde1a, Gm13674, Dnajc10, Frzb, ENSMUSG00000064193, Zfp804a, Calcrl, Tfpi, Timm10, ENSMUSG00000085135, C1qtnf4,
Slc39a13, Madd, Arfgap2, Chrm4, Creb3l1, ENSMUSG00000087018, Mir1955, Pex16, Mir7000, Prdm11, Tspan18, Alkbh3os1, Alkbh3, Hsd17b12, Mir670, Ttc17, Gm13793, Rag1, Traf6, Gm13905, A930018P22Rik, Gm13885, Tcp11l1, Qser1, Eif3m,
ENSMUSG00000098946, ENSMUSG00000099166, ENSMUSG00000099243, Gm29053, Gm13900, Or4f57, Or4f6, Nop10, Emc7, Ryr3, D330050G23Rik, ENSMUSG00000099470, Spred1, Gm28183, Gm13985, Gm36979, Gm13986, ENSMUSG00000093368, Plcb2, Ccdc9b, Rpusd2, Knl1, Rmdn3, Ino80, Mapkbp1,
Tmem62, ENSMUSG00000105465, Serf2, Golm2, Gm14019, ENSMUSG00000087017, ENSMUSG00000087056, Sppl2a, Snrnp200, 1810024B03Rik, Ciao1, Mertk, Zc3h8, Ttl, ENSMUSG00000087151, Gm25703, Il1b, Snrpb, Itpa, Siglec1, ENSMUSG00000082044, ENSMUSG00000086831, Gm14282, Lamr1-ps1, Prnp,
Prn, Rassf2, Gm14052, Chgb, Crls1, Gm14104, Lrrn4, Plcb4, Pak5, Gm28214, ENSMUSG00000085071, ENSMUSG00000074763, A930019D19Rik, 6430503K07Rik, Pax1, Gm14119, Zfp1005, Apmap, Csnk2a1, 6820408C15Rik, Zcchc3, Tpx2, Dusp15, Tm9sf4, E2f1,
Chmp4b, Raly, Eif6, Gm16098, Gm15557, Ergic3, 6430550D23Rik, Tgif2, 5730471H19Rik, Gm14247, Mtcl2, Vstm2l, 9130015L21Rik, Gm14221, Gm27206, Zhx3, Lpin3, Gm16751, Gm14254, Gdap1l1, ENSMUSG00000053353, Ccn5, Ywhab, Kcns1, Slpi,
Sdc4, Ncoa5, Cd40, Zmynd8, ENSMUSG00000085274, Gm11465, ENSMUSG00000085129, Slc9a8, Gm11476, Gm11475, ENSMUSG00000087648, Adnp, Nfatc2, Tshz2, Dok5, Gm14616, ENSMUSG00000078872, Gm14413, Zfp970, ENSMUSG00000074521, Zfp972, Phactr3, Ythdf1, Rtel1, Uckl1,
Gm25879, Polr3k, C230057A21Rik, Gm6236, Ca13, ENSMUSG00000088644, Mir124a-2, Dnajc5b, ENSMUSG00000048106, Cp, Cpb1, Nlgn1, Nceh1, Rpl22l1, ENSMUSG00000103827, ENSMUSG00000102574, Gm38066, Gm38197, Mecom, Phc3, Actl6a, Ndufb5, Mrpl47, Gm43668, Gm29135,
ENSMUSG00000098254, Mccc1, Mccc1os, Acad9, Anxa5, 1810062G17Rik, Mir7009, Gm12564, Mfsd8, Abhd18, Gm2011, Larp1b, Pgrmc2, Gm37533, Gm25796, Pcdh18, Slc7a11, ENSMUSG00000077420, Gm37399, Gm38200, Gm37342, Gm38132, Gm20750, Gm43472, ENSMUSG00000106270,
Trpc4, Supt20, Rnf13, Serp1, Eif2a, ENSMUSG00000106553, P2ry12, Aadacl2fm1, ENSMUSG00000103502, Gpr149, Gm34240, Gm16129, ENSMUSG00000103905, Ssr3, ENSMUSG00000048916, Tiparp, Gm37131, Ccnl1, Gm37305, Gm50014, Shox2, Gm25919, 4930402C01Rik, Gm18717, 1110032F04Rik,
Gm17641, Ppm1l, Rpl32-ps1, Otol1, Platr10, Fstl5, ENSMUSG00000088481, Gm3513, Fnip2, 4930589L23Rik, ENSMUSG00000056023, Asic5, Map9, Gm43348, Gm26771, Trim2, ENSMUSG00000064840, Lrba, Mab21l2, Crabp2, Slc25a44, Lmna, Thbs3, Mir92b, Trim46,
Dpm3, Efna1, Efna3, Cks1b, Shc1, Pygo2, Il6ra, Gm42809, Tpm3, Rab13, Rps27, Crtc2, Ilf2, Prr9, Ivl, Lce1f, Riiad1, Selenbp1, Pi4kb, Tnfaip8l2, Cdc42se1, Mllt11, Prune1, Mindy1, Ctsk,
Aph1a, Ca14, Vps45, Gm43554, Mtmr11, H2bc21, H2ac20, ENSMUSG00000106431, Fcgr1, Txnip, Pde4dip, Gm42819, Gm18982, Gdap2, Wdr3, Gm43135, Mab21l3, Slc22a15, Nhlh2, Vangl1, Sike1, Csde1, Gm43062, Dennd2c, Trim33,
Hipk1, Rsbn1, ENSMUSG00000088016, Gm42699, Gm43260, Magi3, Lrig2, ENSMUSG00000105659, Gm29560, Gm29572, St7l, Capza1, ENSMUSG00000074344, Cd53, Gstm6, Gm43746, Gnat2, Amigo1, Atxn7l2, Sypl2, Psrc1, Gm12522, Stxbp3, Eeig2, Slc25a24,
Gm19391, Gm12535, Col11a1, Dph5, A930005H10Rik, ENSMUSG00000105729, Dbt, Gm29736, ENSMUSG00000093054, Gm43300, Alg14, A730020M07Rik, Bcar3, Myoz2, Sec24d, Tram1l1, Gm42823, Ndst4, Gm43009, Gm43006, Ank2, Gm43654, Elovl6, Gm35986, Gm43072,
ENSMUSG00000092701, Ostc, Lef1, Papss1, ENSMUSG00000087877, Gm42872, Npnt, Ints12, Gstcd, Tet2, Gm42567, Cxxc4, Mir1895, ENSMUSG00000097911, Bdh2, Gm43402, Lamtor3, Gm43689, 1110002E22Rik, Adh7, Adh1, Adh4, Gm43724, Gm43725, Tspan5,
Bmpr1b, Gbp3, Gbp2, Gm24457, 4930519L02Rik, ENSMUSG00000104903, Sh3glb1, Clca3b, Rpl36a-ps2, Prkacb, Adgrl2, Gm42647, ENSMUSG00000106515, Fubp1, Dnajb4, Nexn, Usp33, Zzz3, Gm38139, Tnni3k, Gm26456, Zranb2, Srsf11, Gm11780, Fam110b,
Ubxn2b, ENSMUSG00000086233, Cfap418, ENSMUSG00000106355, Trp53inp1, Dpy19l4, ENSMUSG00000081884, Cdh17, Gm24068, ENSMUSG00000081239, Pip4p2, Decr1, Nbn, Ripk2, Parail, Gm11864, Mmp16, Wwp1, Ggh, ENSMUSG00000086017, Prdm13, Pnisr, Pou3f2, Klhl32, Bach2,
Mdn1, ENSMUSG00000081592, Ankrd6, Ube2j1, 4933421O10Rik, Cnr1, ENSMUSG00000088338, ENSMUSG00000084352, Aco1, Aptx, Dcaf12, Kif24, Nudt2, Fam219a, Dnai1, Dctn3, Galt, Stoml2, Ccdc107, Rmrp, Zbtb5, Trmt10b, ENSMUSG00000088892, Tstd2, Tbc1d2,
Anks6, Erp44, Invs, Cavin4, Plppr1, C630028M04Rik, Or13c9, ENSMUSG00000083735, ENSMUSG00000086267, Tal2, ENSMUSG00000087077, ENSMUSG00000087614, ENSMUSG00000081504, Rad23b, Ctnnal1, Pakap, Musk, Gm12593, Ugcg, Ptbp3, ENSMUSG00000081755, Pole3, 4933430I17Rik, Col27a1, Orm1,
Orm2, Atp6v1g1, ENSMUSG00000106523, Ptprd, Lurap1l, Mpdz, ENSMUSG00000087540, ENSMUSG00000084595, Nfib, Frem1, Psip1, Ccdc171, Gm26968, Adamtsl1, Saxo1, ENSMUSG00000085108, Gm12631, Gm12609, Dmrta1, Mir6402, ENSMUSG00000095856, Gm12654, Tek, ENSMUSG00000081030, ENSMUSG00000052767,
Gm12697, Patj, Dock7, Gm12681, ENSMUSG00000070891, E130102H24Rik, Dnajc6, Pde4b, Dynlt5, Oma1, Dab1, Gm26047, ENSMUSG00000106163, 4933424M12Rik, Lrp8os2, ENSMUSG00000028612, Slc1a7, Gm12741, Nrdc, Cdkn2c, Agbl4, Bend5, Cmpk1, Mknk1, Mast2,
Ipp, Prdx1, ENSMUSG00000070834, 1700012C08Rik, 9530034E10Rik, ENSMUSG00000080857, Gm12868, Zfp691, Ermap, Svbp, Gm12898, Foxj3, Frg2f1, Gm8439, Cited4, Exo5, Gm23540, Ppt1, Mfsd2a, ENSMUSG00000086443, Macf1, Gm12903, ENSMUSG00000084757, 2610028E06Rik, Stk40,
Ago1, Zmym4, Gjb4, Zscan20, Phc2, Azin2, Hpca, Sync, Iqcc, Khdrbs1, Ptp4a2, Gm23845, 1700003M07Rik, Gm25261, ENSMUSG00000084869, ENSMUSG00000083368, Phactr4, Ppp1r8, Mir7227, Arid1a, Hmgn2, Pafah2, Aunip, Stpg1, Ifnlr1,
Gm13006, Gale, Lypla2, Id3, ENSMUSG00000089199, ENSMUSG00000101493, Alpl, Pla2g2c, Ubxn10, Tmco4, Micos10, Gm21969, Mir7020, 4933427I22Rik, Gm13027, Arhgef10l, 4930515B02Rik, Zbtb17, Dnajc16, LOC118568704, Gm13142, Miip, Fv1, Gm13156, Mfn2,
Mthfr, Clcn6, Mad2l2, Draxin, Fbxo44, Fbxo2, Ubiad1, Gm23303, Gm13203, Pgd, Ube4b, Gm13065, Gm53001, Eno1, Plekhg5, Hes3, Gm13645, Tprg1l, Actrt2, Plch2, Gnb1, Cdk11b, Gm16023, Ube2j2, Gm16008,
9430015G10Rik, Pex1, Rbm48, Krit1, Ankib1, Gm43623, Cdk14, Cldn12, Rundc3b, Abcb1b, Gm5106, ENSMUSG00000062038, Gm42680, Sema3a, Gm42676, Gm6650, Sema3e, Speer4cos, Gm42660, Lrrc17, Kmt2e, 5031425E22Rik, Pus7, ENSMUSG00000095205, Snhg26,
Kcnh2, Fastk, Tmub1, ENSMUSG00000105858, Gbx1, Mir671, Smarcd3, ENSMUSG00000089475, Rheb, Prkag2os1, Gm19088, 1700096K18Rik, Dpp6, Gm43611, Dpysl5, Cad, Eif2b4, Snx17, Gpn1, ENSMUSG00000107142, ENSMUSG00000107015, Fosl2, Yes1, Gm43852, Pisd,
Slbp, ENSMUSG00000106834, Gm42851, Gm25918, Rgs12, Gm15650, H2af-ps1, Tbc1d14, Gm42507, Nsg1, Slc2a9, ENSMUSG00000105326, Gm43020, Gm43181, Gm7882, Gm43184, Gm42983, Gm36017, ENSMUSG00000105136, Qdpr, Ncapg, 1600023N17Rik, Slit2, ENSMUSG00000092309, Gm20475,
Gm42537, Gm43319, C130083M11Rik, 8030423F21Rik, ENSMUSG00000106808, Gm40304, Cckar, Gm43705, Gm18901, Gm42482, Gm17977, Gm42478, 4933402J10Rik, Gm43753, Arap2, Tbc1d1, Gm43721, Gm15823, ENSMUSG00000093029, Fam114a1, Mir574, Lias, Rpl9, Ugdh, Gm43004,
ENSMUSG00000106706, Gm43279, Limch1, Gm43282, Phox2b, Slc30a9, Gm43373, Gabrg1, Commd8, Atp10d, AU023070, Sgcb, 1700019F05Rik, Gsx2, Mir7025, Exoc1l, Cep135, Cracd, ENSMUSG00000103529, Hopx, ENSMUSG00000106783, Gm34648, Gm34728, Gm43567, ENSMUSG00000106282,
Gm24524, Tmprss11a, Tmprss11f, Csn3, Ankrd17, Gm19619, Rchy1, Thap6, ENSMUSG00000088949, Gm15710, U90926, Gm6450, 2010109A12Rik, Ccni, Mrpl1, Gm33370, Gm2861, Fgf5, ENSMUSG00000089659, ENSMUSG00000089809, Hnrnpd, Abraxas1, Gm43514, Arhgap24, ENSMUSG00000104684,
Scpppq1, Spp1, Rps15a-ps5, ENSMUSG00000099061, Gm29464, Gm43422, Tgfbr3, Ephx4, Gm42902, Gm26692, ENSMUSG00000105421, Gfi1, Gm43592, Rpl5, Dipk1a, Mtf2, Idua, ENSMUSG00000095178, Mir701, Gm42488, Gm26953, ENSMUSG00000098395, Tpst2, Lhfpl7, Alkbh2,
Gm9936, Sppl3, Pop5, Triap1, Gatc, Bicdl1, Gm14508, Prkab1, Suds3, ENSMUSG00000086047, Wsb2, Hrk, Gm43275, ENSMUSG00000107063, Oas1c, Oas1b, Rph3a, Ptpn11, Hectd4, Trafd1, Mapkapk5, Adam1a, Gm42878, Pheta1, ENSMUSG00000104719,
Ccdc63, Ppp1cc, Gm43360, Camkk2, Gm43684, Gm43413, Gm38102, AI480526, Setd1b, Gm43409, Vps33a, Clip1, Hcar2, Arl6ip4, Tctn2, Slc15a4, Gm43474, Phkg1, Sbds, Tyw1, Gm42588, Gm42993, Gm43187, Gm42626, ENSMUSG00000084729,
Gm42885, Rfc2, Lat2, Eif4h, Gm25492, Dtx2, Ift22, Ap1s1, Trip6, Ephb4, Pop7, 9130604C24Rik, Epo, Gnb2, ENSMUSG00000090873, Ppp1r35, Zkscan1, Zscan21, Cnpy4, Taf6, ENSMUSG00000089783, Gm43645, Pdgfa, 6330403L08Rik, ENSMUSG00000106127,
Chlsn, ENSMUSG00000087248, Snx8, Eif3b, Grifin, ENSMUSG00000084934, ENSMUSG00000097947, Spdye4b, Rbak, Dmrt1i, Atp5mf, Gm15739, Gpr12, D5Ertd605e, Ubl3, ENSMUSG00000106899, ENSMUSG00000087647, Gm15409, ENSMUSG00000108207, Uspl1, Mm2pr, Gm43332, Tex26, Gm15997, B3glct,
Gm42558, N4bp2l1, ENSMUSG00000106692, Vps50, Gm20714, Ppp1r9a, Gm26736, Gm44424, Pon2, Asb4, Gm43961, Gm44129, Tmem168, ENSMUSG00000093317, Gm36503, Tes, Gm15473, Gm4876, Met, Gm13899, Cttnbp2, Tspan12, Gm30270, Ptprz1, Gm5989,
Asb15, Tmem229a, Gm42801, Snd1, Mir129-1, Rbm28, Calu, Atp6v1f, Irf5, Tspan33, ENSMUSG00000087846, ENSMUSG00000086542, Klf14, 2210408F21Rik, Podxl, Gm14540, Exoc4, Slc35b4, Akr1b1, Cyren, Slc23a4, Cnot4, Gm23010, Tmem178b, Gm26833,
Prss37, Trbv13-3, Gm44034, Gm43888, Rny3, Pdia4, Zfp398, Sspo, Zfp775, Gpnmb, Malsu1, ENSMUSG00000107727, Gm43980, Ccdc126, C530044C16Rik, ENSMUSG00000107488, Gm15050, Gm29430, Hoxa4, Gm24355, Hibadh, Creb5, Crhr2, Neurod6, Vmn1r25,
Abcg2, BB365896, Gm45060, Tigd2, Gm31520, Gm44233, Gm44281, Gm25260, Gm42889, Reep1, Mat2a, Particl, ENSMUSG00000107440, Gm44235, Mrpl19, Gm17034, Gm32591, Gm43890, Dguok, Nagk, Zfp638, Gm44012, Spr-ps1, ENSMUSG00000040078, C87436,
1600020E01Rik, Asprv1, Gm44292, Nfu1, Gm44418, ENSMUSG00000084613, Antxr1, ENSMUSG00000108010, Sec61a1, Gm44430, Abtb1, Gm15612, Vmn1r41, Vmn1r49, Nup210, Xpc, Lsm3, Gm45218, Slc6a6, 4930590J08Rik, Rbsn, Gm15737, ENSMUSG00000097462, ENSMUSG00000045095, Lrig1,
Kbtbd8, ENSMUSG00000085413, Tmf1, ENSMUSG00000094510, Mitf, Gm33201, Gm44045, Gm44107, ENSMUSG00000097834, Gm43947, Gm43946, Cntn3, Il5ra, Gm44101, Edem1, Cav3, Rad18, Mtmr14, Gm43912, Gm44331, Vgll4, Pparg, Tmem40, Zfand4, Rassf4,
Csgalnact2, Ankrd26, Erc1, Rad52, ENSMUSG00000097831, Wnk1, Hdhd5, Bcl2l13, Slc6a13, Gm43934, M6pr, Aicda, Gm16556, Gdf3, Clec4a2, Clec4n, Clec4d, Pex5, Lpcat3, Eno2, Ptms, Gapdh, Mrpl51, Ncapd2, Gm44487,
Ndufa9, Gm43635, Prmt8, Tead4, Tulp3, Gm26770, Rhno1, Gm44371, ENSMUSG00000030363, Clec2h, Gm44000, Clec2d, Clec12b, Clec1b, Gm44243, ENSMUSG00000095447, Gm34224, ENSMUSG00000107565, Gm43982, Gm17088, Dusp16, Crebl2, Grin2b, Gm26653, H2aj,
ENSMUSG00000105415, Aebp2, Gm44013, Pyroxd1, Spx, Sox5os2, Bcat1, Irag2, Fgfr1op2, Ints13, Bmal2, Klhl42, Ccdc91, ENSMUSG00000072660, Gm15763, ENSMUSG00000108148, Gm43913, Sinhcaf, Dennd5b, Gm5340, Ndufa3, Leng8, D030047H15Rik, Leng9, Gm15494,
Zfp524, Gm44973, Zfp865, Zfp444, ENSMUSG00000110243, Gm3774, Zfp128, Napa, Kptn, Gng8, ENSMUSG00000108671, Psg16, Psg18, Qpctl, Snrpd2, Vasp, ENSMUSG00000097266, Ppp1r37, Gm16184, Zfp180, Zfp112, Zfp94, ENSMUSG00000108567, Plaur, Gm44970,
Zfp574, Zfp526, Gsk3a, Prr19, Lipe, Axl, Egln2, Ltbp4, Sptbn4, Blvrb, Sertad1, Map3k10, Zfp974, Zfp780b, Dyrk1b, Gmfg, Fam98c, ENSMUSG00000099098, Zfp568, Zfp82, Gm26920, Zfp566, Zfp146, Gm5113, Capns1,
Arhgap33, Cox6b1, Rbm42, Haus5, Gm21982, Usf2, Gm17077, Pdcd2l, Gm12758, ENSMUSG00000086526, Garre1, Zfp507, E130304I02Rik, Tshz3, Zfp536, 1600014C10Rik, Gm33989, Ctu1, ENSMUSG00000108783, Klk9, 1700028J19Rik, 2410002F23Rik, Gm28496, Nr1h2, Mir707,
Rras, Trpm4, Snrnp70, Mamstr, ENSMUSG00000003271, Lmtk3, Cyth2, Gm45444, Grin2d, Nomo1, Gm45486, Ldha, Spty2d1, Gm32031, Ptpn5, Mrgpra4, Nav2, Gas2, ENSMUSG00000096893, ENSMUSG00000093170, Gm32061, ENSMUSG00000087989, Gm45212, Tars3, Gm23042,
Gm10974, ENSMUSG00000087834, ENSMUSG00000109039, ENSMUSG00000109329, Gm39027, Fam169b, Gm44886, Gm44809, ENSMUSG00000089401, 6030442E23Rik, ENSMUSG00000108427, Gm37620, Gm5335, Rgma, Gm44738, Gm44737, Fam174b, ENSMUSG00000091890, Gm7580, Slco3a1, ENSMUSG00000069196, Gm45211, Mir7-2, ENSMUSG00000082400, Mir9-3hg,
ENSMUSG00000103663, Gm37608, ENSMUSG00000108616, Gm45168, Gm45169, Ap3s2, ENSMUSG00000097699, Gm44951, Hddc3, Blm, Sec11a, BC048679, Btbd1, Gm32850, Gm45056, ENSMUSG00000108861, Arnt2, Zfand6, Gm44925, Rps13-ps2, AI314278, Gm45159, Gm45161, ENSMUSG00000108532, Gm15416,
Gm44633, Ndufc2, Gm44507, Gm44934, Gm45187, Gm18943, Ucp2, Mrpl48, Fam168a, Arhgef17, Fchsd2, ENSMUSG00000110301, Clpb, Inppl1, Lamtor1, Tomt, Xntrpc, Rnf121, Xndc1, Rrm1, Trim21, Trim68, Or52s1, Or52e3, Or52n20,
Dnhd1, Tpp1, Or2d3b, Or2d3c, Nlrp10, Dennd2b, Gm25636, Gm45819, Lyve1, Ctr9, Mical2, ENSMUSG00000106046, ENSMUSG00000110207, 4930543E12Rik, Gm45614, Far1os, A730082K24Rik, Gm45020, Sox6, ENSMUSG00000030664, Gm44777, ENSMUSG00000108359, Itpripl2, Gm37518, Gm39079,
4930505K13Rik, Polr3e, ENSMUSG00000053358, Gm45137, Gm44901, Ubfd1, Ears2, Dctn5, Palb2, Prkcb, Gm44745, Gm45847, Gm45846, Tnrc6a, Arhgap17, Gm23168, Kdm8, Sbk1, Spns1, Nupr1, Sez6l2, Asphd1, Maz, Zfp553, Dctpp1,
Itgal, Fbrs, Phkg2, Gm28198, Ctf1, Fbxl19, Prss53, ENSMUSG00000108578, Armc5, Zfp696, Mir3103, Gm45121, Sec23ip, ENSMUSG00000108504, Dmbt1, Gm44625, Bub3, Chst15, ENSMUSG00000097595, ENSMUSG00000110282, Dhx32, Fank1, ENSMUSG00000050066, D7Ertd443e, 1700120G07Rik,
Nps, Mki67, Glrx3, ENSMUSG00000109834, Pwwp2b, Rnh1, Gatd1, Cd151, Gm10575, Chid1, Tollip, Prr33, Tssc4, Gm37235, Nadsyn1, Shank2, Gm44930, Fgf3, Fcor, Gm39121, Prr36, Gm44842, Gm2448, ENSMUSG00000108941, Gm44541,
Abhd13, Lig4, ENSMUSG00000109258, Gm44784, Gm32540, 4833411C07Rik, ENSMUSG00000109291, Gm45042, Sox1, Gm15347, Mcf2l, Tfdp1, ENSMUSG00000084945, Gm45493, Ckap2, Mrps31, Gm45453, ENSMUSG00000106605, Golga7, Zmat4, Gm30692, Adam5, Adam9, Tm2d2, Tacc1,
Gm31045, Gm24992, Ddhd2, Gm17484, ENSMUSG00000087981, ENSMUSG00000110417, Gm45580, ENSMUSG00000110351, Erlin2, Plpbp, ENSMUSG00000091154, Adgra2, Eif4ebp1, Gm45303, ENSMUSG00000084524, Ppp2cb, Ubxn8, Smim18, Gm26978, Rbpms, Gm45817, ENSMUSG00000109869, Eri1, Sgcz, Vps37a,
Cnot7, Pdgfrl, Fgl1, Gm45590, Gm45458, Ccdc110, Lrp2bp, Ankrd37, Slc25a4, Helt, Gm45479, Cdkn2aip, E030037K01Rik, ENSMUSG00000100706, Spcs3, Hpgd, ENSMUSG00000109697, Hmgb2, ENSMUSG00000109899, Gm15882, BC030500, Galntl6, Clcn3, ENSMUSG00000045746, Gm16178,
Palld, Tma16, Npy1r, Gm24677, Gm22018, Csgalnact1, Ints10, Gm45780, ENSMUSG00000110594, Slc18a1, Lzts1, Zfp964, Lpar2, Pbx4, Armc6, Sugp2, Cope, Ddx49, ENSMUSG00000109523, Ell, Gm45546, Rab3a, Mast3, Myo9b, Haus8,
Ocel1, Abhd8, Mrpl34, Ano8, Mvb12a, Zfp617, Tpm4, Nwd1, F2rl3, ENSMUSG00000076199, Arhgap10, ENSMUSG00000097882, Slc10a7, Rbmxl1, Gm30329, Mmaa, Gm45601, Gm8077, Otud4, Gm45435, Gypa, Il15, Tbc1d9, ENSMUSG00000074228, ENSMUSG00000110478,
1700067K01Rik, Dcaf15, D8Ertd738e, Rad23a, Mast1, Vps35, Orc6, 1700051O22Rik, Lonp2, ENSMUSG00000074178, Gm5118, Zfp423, Gm2716, Snx20, Gm17910, Gm45504, Gm35850, Chd9, Rbl2, Gm45290, ENSMUSG00000110304, ENSMUSG00000110274, Gm28516, Gm45335, Crnde,
Gm45727, ENSMUSG00000110534, Nudt21, Ogfod1, Mt4, Nup93, Gm7418, Ccdc102a, Katnb1, Cfap263, Setd6, ENSMUSG00000110489, ENSMUSG00000110623, Gm19232, 1600027J07Rik, Cklf, Ciao2b, Tmem208, Fbxl9, Enkd1, Ranbp10, Dpep2nb, Nfatc3, Slc7a6os, Prmt7,
Smpd3, Sntb2, Nfat5, Nob1, D030068K23Rik, Phlpp2, Fcsk, Glg1, Zfp1, Tmem170, Tmem231, Adat1, Kars1, Terf2ip, Clec3a, Gm16118, Gm45722, Cibar2, ENSMUSG00000097702, Irf8, Foxc2, Foxl1, Banp, Gm27011, Mvd,
ENSMUSG00000093124, ENSMUSG00000110523, Mir7080, Vps9d1, ENSMUSG00000085030, Urb2, Mir1967, Sipa1l2, Pard3, ENSMUSG00000075864, Gm10718, Gria4, Casp12, Ddi1, Dcun1d5, Dync2h1, Mmp3, ENSMUSG00000111061, Gm47535, 1700019J19Rik, Amotl1, 1700012B09Rik, Chordc1, Zfp317, Zfp426,
Olfm2, Gm50491, Dnmt1, Mrpl4, Atg4d, Slc44a2, Mir199a-1, Mir1946b, Smarca4, Rgl3, Prkcsh, Odad3, Ecsit, ENSMUSG00000111275, Acad8, Thyn1, Gm48801, Gm47716, Aplp2, Gm22060, Gm27166, Gm47777, Gm47858, Kirrel3, ENSMUSG00000066771,
ENSMUSG00000103259, ENSMUSG00000088605, Ccdc15, Gramd1b, ENSMUSG00000111504, Gm48565, Gm48710, ENSMUSG00000110981, ENSMUSG00000111726, D630033O11Rik, Gm36799, ENSMUSG00000110808, Nectin1, A030010E16Rik, Thy1, Abcg4, Mir7085, ENSMUSG00000110997, A830035O19Rik, Sidt2, 4930448E22Rik, ENSMUSG00000094893, ENSMUSG00000111669, Gm31816, Gm47198,
Gm5617, Rbm7, Zw10, ENSMUSG00000105991, Plet1os, Cryab, Hspb2, Ppp2r1b, 4933407I05Rik, ENSMUSG00000092965, Exph5, 4930550C14Rik, Acat1, Tnfaip8l3, ENSMUSG00000087801, Idh3a, Chrna5, Gm47887, Peak1, Snx33, Neil1, Commd4, Fam219b, ENSMUSG00000097445, Csk,
Cyp11a1, Stra6, Stoml1, ENSMUSG00000103486, Cd276, Thsd4, Gm49334, Lrrc49, Larp6, Coro2b, Calml4, Pias1, ENSMUSG00000111297, Skor1, 2300009A05Rik, Gm16759, ENSMUSG00000093119, Hacd3, Igdcc3, Parp16, ENSMUSG00000095738, Cilp, Clpx, ENSMUSG00000111092, Trip4,
Lactb, Tln2, Vps13c, Fam81a, Ccnb2, Mindy2, Polr2m, Gm27203, Gm28182, Gm48677, Mapk6, ENSMUSG00000105435, Mlip, Lrrc1, Fbxo9, ENSMUSG00000111423, Gm46138, Gm47501, ENSMUSG00000086608, Col12a1, Irak1bp1, Phip, ENSMUSG00000111839, Lca5, Gm2109,
Elovl4, Gm25125, Gm22830, Syncrip, Gm10634, Mthfsl, Gm47409, 4930524O08Rik, Zic1, Zic4, ENSMUSG00000100341, Plscr1, Dipk2a, Slc9a9, Chst2, Paqr9, Xrn1, ENSMUSG00000097777, Gm37195, ENSMUSG00000056418, Faim, Gm38297, Pccb, ENSMUSG00000101001, Gm28979,
Cdv3, 5830418P13Rik, Gm47328, ENSMUSG00000111278, Gm37649, Uba5, Acad11, ENSMUSG00000100346, Atp2c1, Col6a6, Gm29208, Wdr82, Abhd14b, Abhd14a, Gm28959, Rrp9, Dcaf1, Dock3, ENSMUSG00000092963, Hyal2, Gm9917, Naa80, Ifrd2, Gm16343, Gm37436,
Uba7, Apeh, 4930447F24Rik, Dag1, Rhoa, Tcta, Prkar2a, Shisa5, Map4, Pth1r, Cripto, Lrrfip2, Dync1li1, Osbpl10, ENSMUSG00000094630, Gm33460, Acaa1a, Exog, 4930516B21Rik, Scn5a, Cx3cr1, ENSMUSG00000111792, Gm39456, ENSMUSG00000111533, ENSMUSG00000110751,
Gm47122, Gm26797, Zfp445, Gm47159, Gm17020, Shroom4, Clcn5, 2010204K13Rik, Gpkow, Wdr45, Gm45208, Praf2, Slc35a2, ENSMUSG00000082129, ENSMUSG00000082198, Tspan7, Med14, Gm14634, Ndp, Fundc1, Timp1, ENSMUSG00000082175, Klhl13, Nkrf, Zdhhc9,
Zfp280c, Arhgap36, Igsf1, Gpc4, Mir351, Mir503hg, Pabir2, Snord61, Slitrk2, ENSMUSG00000089177, Tmem185a, Fate1, F8a, Haus7, Naa10, Renbp, Rpl10, ENSMUSG00000064981, Dnase1l1, Fundc2, Rab39b, Pls3, Tab3, Il1rapl1, Pola1,
Gm6987, Asb12, Yipf6, Ercc6l, Nap1l2, Chic1, Ftx, ENSMUSG00000099126, Slc16a2, Magee1, Lpar4, ENSMUSG00000093916, Dach2, Rpl36a, Armcx1, Morf4l2, Col4a6, Acsl4, Gm15031, Chrdl1, Pak3, Gm8199, ENSMUSG00000084061, Apex2, Tro,
Rragb, ENSMUSG00000084598, ENSMUSG00000080394, Gm23786, S100g, ENSMUSG00000084689, Bmx, ENSMUSG00000087677, Tlr7, Mid1
